Organism: Caenorhabditis elegans
Source: Alliance of Genome Resources curated wild-type expression

Genes expressed here (1):
- lin-12 (lin-12/Notch intracellular domain): (Nematoda Life Stage, in situ reporter) PMID:8647389

Structure: Z1.apa hermaphrodite
Anterior epithelial sheath cell of hermaphrodite gonad distal arms, no muscle fibers, of pedigree Z1.apa.
Identifier: WBbt:0004505
Parent terms: is a anterior epithelial sheath cell of distal gonad arms
